# citrate metabolic process

Organism: Candida albicans SC5314
Source: Gene Ontology annotations
Aspect: biological process
Evidence codes: IMP mutant phenotype

The chemical reactions and pathways involving citrate, 2-hydroxy-1,2,3-propanetricarboxylate. Citrate is widely distributed in nature and is an important intermediate in the TCA cycle and the glyoxylate cycle.

Genes annotated directly (4):
- ADR1 (DNA-binding transcription factor): acts upstream of or within, IMP PMID:40497710
- DEF1 (Def1p): acts upstream of or within, IMP PMID:40497710
- PCK1 (phosphoenolpyruvate carboxykinase): acts upstream of or within, IMP PMID:40497710
- MDH1 (malate dehydrogenase): acts upstream of or within, IMP PMID:40497710

Identifier: GO:0006101
Synonyms: citrate metabolism
Parent terms: is a tricarboxylic acid metabolic process
